Organism: Mus musculus (genes given as human orthologs)
Source: Harmonizome dataset Allen Brain Atlas Adult Mouse Brain Tissue Gene Expression Profiles
Set type: tissue
Association: gene-tissue associations by differential expression of gene across tissues
Measurement: gene expression by in situ hybridization

High expression (1643):
RAB3GAP2, ZW10, TSPAN17, HMBS, CHKA, SNW1, COX19, MAP3K10, ANKRD61, VAPA, SMNDC1, MGAT2, ANXA7, SMC4, BLOC1S2, EMC8, CCDC9B, GLIS1, MTA2, ANKS3, AMD1, RAB9A, WRAP73, WDR33, BTRC,
CEP89, LGALS12, DPEP3, MSL2, DPP8, OSTM1, TAF3, STAP1, HNRNPUL2, LRRC59, ARFGEF3, IFT56, BLTP3B, PADI4, CBX4, LEMD2, TOMM22, HS6ST3, BSDC1, GSDMA, UNC45A, PPP1R3F, PRR9, USP43, LRRC41,
PCLAF, RNF168, C19orf67, VASN, DOLPP1, DENND4C, XPNPEP1, QRICH1, CLINT1, BRF1, SLPI, ARFIP2, CCIN, SSB, LIG3, GOT1L1, UQCC2, ADAP1, ABCF2, GAMT, SMARCC2, PWWP2A, DFFB, DNAJC4, YPEL4,
KRABD3, MRM3, CERS5, STAMBP, SLC39A1, ZNF239, COMMD3, FBXL19, YKT6, ZNF628, SHC2, GP6, GRID1, LRFN5, MIB1, RELCH, ZNF280B, SNX9, RNF145, BLM, BMP1, RAB11FIP2, PEX11G, OTUD7B, EED,
PACS1, FAM216A, PARP3, SSNA1, SAPCD2, IPO7, OPCML, ELOA, NSRP1, TRPM8, PMM1, RUFY1, NCAPD2, KRT82, RBM34, C2orf69, ARK2C, SKIC8, DRC4, ODAPH, TLK1, NDFIP2, MXD4, POLB, IKZF5,
ZCCHC24, DARS2, PEBP1, SGSM3, MAPK11, TNFRSF19, FHIP2A, P2RX1, CNTN3, CHD9, FMN2, TTLL11, ZBTB34, MPV17L, ABCB9, TARDBP, KLF12, CNIH2, TCTN2, PDCD4, ASPSCR1, WDR11, SACK1G, PPP1R3C, VGLL4,
C5orf34, ADIPOQ, UEVLD, DTWD1, TECPR2, NOAZFP, EXTL1, VPS26C, C9orf40, PPP2CB, RETREG2, PIAS4, KDM5C, TRAK2, EPS8L1, SETD1A, LCN12, USP7, PDHX, CLK3, RCBTB1, TXN2, TNNT3, NCOR2, TTLL1,
CYLD, YWHAH, TYW2, DLGAP3, CHAC1, STRAP, TMA7, ZBTB38, SIK3, WWC1, CLPS, ZNF397, QTRT1, BRWD3, BMF, CTDNEP1, AGMAT, ATP8B2, TNFRSF13C, ITGB7, UBR3, RBBP4, PPIF, TTC14, TP53INP1,
CATSPERZ, CAV2, ZBTB43, ENSA, FLAD1, AGO2, METTL23, MBD2, INTU, UBE2R2, C4orf50, MYO3B, JMJD4, F7, TMEM175, CORO1B, HERC3, INHA, PPP2R5E, STARD3, ABRA, BOD1, TCEAL9, BRK1, ARL5C,
GATB, TMCC2, CHRM3, SUGCT, MYO9A, PLA2G4E, PHF8, SSR4, ZSCAN30, XPO5, IFRD1, TMEM184C, CDH26, BPGM, COIL, ADIPOR1, ST6GALNAC3, TBXT, PAK1, MRPL48, PPIE, TGIF2, SEL1L3, UNC50, EIF1AY,
C7orf25, TXNL4B, TMBIM4, PUM2, FBF1, TIMM44, CDC14A, MLLT3, MMADHC, ACAP1, RNF25, SNN, WDR26, C1QTNF9B, PRKCSH, FCF1, STK25, RGS18, VIRMA, ARIH2, SLC25A46, CAPN5, RNF146, FAM124A, LUC7L2,
APBB3, LRRC73, ERCC4, ZNF25, SAMD4B, RHBDF1, IGSF5, TBC1D19, CHRND, KRT24, KAT7, TTYH3, RNMT, OR11H6, KIF22, RXYLT1, EGLN1, RICTOR, DCTN3, CDCA8, GID8, SACK1F, POLL, ZNF292, IL20RA,
LETM2, TMEM42, NUDT5, CSTF3, SMAD3, MMP16, HEBP2, FAM193A, CDK11A, MAGI2, KPNA6, PYGO1, KPNA1, CIBAR1, VPS13B, EXT2, TMEM151A, RNF144A, ITPA, AMMECR1L, PPP6C, CTCF, CABIN1, TLNRD1, AP1AR,
PPP1R37, HPGDS, KNSTRN, TTLL7, SRPK2, BRD7, COX17, PLD4, SETD2, BNIP5, DYNLT4, RPRD1A, KIF2B, SLC16A5, PNISR, CNR2, GINS1, SCARF2, UBE2G1, STARD8, MAD2L2, GATAD2B, MEDAG, FUBP3, CA5A,
ARID4A, SLITRK1, TLR5, HNF1B, RALGAPA1, CABP5, CCKAR, FAM131B, ARFGAP3, CELF5, DRC10, IRF2BPL, GNB1, KYAT3, FUNDC1, PIGZ, TUBGCP5, RING1, TBL1XR1, SPECC1L, CYREN, UBE4B, NKAPL, SLX9, DLG5,
PROX2, CXorf66, ARHGAP15, CCNT1, FAM168B, DPF1, CASC3, LRWD1, TGM4, GNG3, DPY19L1, PSMB10, VAMP3, PPP1R1A, WDR12, SRM, CDCA4, COCH, PCID2, PLA2G4B, USP19, FBXO11, MAPK8, SLC30A4, TBP,
DPCD, MED20, TPPP, IGFN1, CYTL1, PDGFD, RTL6, AGBL3, MOB1A, CES3, GTF2A1, RBM15B, EPOP, DYM, SPATA2L, ZDHHC17, TSPYL5, RBM5, TPI1, FOXK1, ZNF277, CAMSAP2, RBM7, RILPL2, TLCD3A,
CHUK, TRAM1L1, TAF4, TREM2, NME7, GIPR, TXLNB, CCDC81, UCHL5, HLX, SOAT2, GNL2, PHYHIPL, HECW2, CADM2, CLIP2, SPOP, SOS1, LINS1, ZBTB45, FUCA2, HCAR1, GART, FAM167B, RAD52,
GON4L, FKBP15, RBP2, UBL4A, TAL2, AK1, CELF3, TLE6, TM4SF5, RASSF3, ZNF322, SRL, MYO1B, CIC, OCIAD2, CD72, GIPC1, SUPT6H, KSR1, NOXA1, TVP23B, BEGAIN, GADD45A, TADA1, NECTIN1,
NUDT16L1, ZNF771, TCOF1, CTNNA2, GPR160, HNRNPF, TTC23, BANP, HIRA, LNPK, WRAP53, LRFN4, CKAP5, DUT, PSEN2, HDAC4, NALCN, ZMYND15, RSBN1, AMZ1, TRPM6, FAAP20, KCNQ2, ARHGEF5, NFRKB,
OR51F2, ADISSP, SPAG7, MBD1, SYNPO2L, TMEM119, UTP25, TFAP2D, COPS6, SUMO1, CFAP36, FXR1, CABP4, MON1A, LNPEP, NOB1, MFAP1, PANK1, BSND, GRIA3, MAK16, DNAAF6, VCP, BMP4, DTNB,
RNF217, TPR, GPR20, NFS1, YPEL3, TFDP1, APLP2, VPS9D1, SNX13, ZFP91, ADTRP, IL13, MLLT1, WDR48, CCR7, SLC49A4, CSGALNACT1, NCOA1, MTREX, PRRX1, NXN, GRPR, NDRG3, SPRY2, IL1RAPL2,
MICOS10, IER5L, PNLIP, KCNB1, EP300, FBN2, SH3PXD2A, SNX7, AIP, DR1, PTPN13, KPNB1, MAN2A2, PCK2, CNBD2, RAPH1, NARS1, PSME3IP1, KLHL6, TMEM179, SEC24C, CAPN3, UBP1, DRAP1, CHD8,
SYS1, G2E3, LARS1, MRPS17, RPTN, CBLB, PNN, ITGA2B, PROKR1, NFKBIL1, PCDHA10, PSMB3, CLDN9, SRARP, POFUT3, KCNN4, HIPK3, PNMT, YWHAZ, GSPT1, SMARCE1, TMED6, LIMCH1, TTPAL, ZNF319,
POLE4, VEZF1, BIRC7, FBXO31, CAB39, JDP2, ITGB4, CPB2, PRICKLE2, RITA1, ERG, YTHDF1, ANKRD12, MPP2, KIRREL1, PPT2, NQO1, CNNM3, TMEM106B, TRIL, TEP1, CHMP7, SELENOK, FXYD7, PCDHB15,
UTP4, KRT36, GLOD4, SORL1, GOPC, HNRNPLL, MIP, PNPLA7, DUSP18, SAE1, KLHL42, FKRP, LOC101928220, KLHL28, LARP1, EIF2B1, ATRX, PDIA6, DLGAP2, HOXB3, OTUD4, LRRC4C, RANBP3, CTSE, GABRA1,
TMEM263, IGSF8, TSLP, SNX27, CTU1, OLFM2, RABIF, MARS1, NCDN, NR2C1, FAM81B, SRSF6, PCDHB4, SUSD4, ATOH8, CHD5, TNN, TPRG1L, SLITRK4, AZGP1, TIPE2, SUPV3L1, ZNF23, CDK10, NOS3,
INPP4A, ERCC1, KIAA2013, HIF1A, DMBT1, FYB1, ZC3H18, STAT4, ZNF750, ZNF382, SNRNP35, GRIK5, TMEM68, BTAF1, ORC6, NAGK, FERRY3, APBA3, TRAPPC6A, CTRB2, SLITRK3, PHLDA2, TUBGCP6, ADPRHL1, SAYSD1,
HECW1, SACK1D, TINAGL1, IGSF6, ZNF830, FGF1, SPP2, LIN52, NELFE, CDCA3, AGO1, HAUS5, CD19, MYBPHL, PFKFB3, GUCY1A1, CGGBP1, CYP24A1, TOP1, TMEM260, CASR, HLF, TMEM132D, TMEM60, UBXN2B,
PAK6, KLHDC1, SPIN1, HMGCL, TRUB2, DGKE, DNAJA1, CCR9, AVPR1A, C15orf61, DTYMK, FANCL, KLHL2, ATP5MF-PTCD1, PSMA7, GOLGA2, MAPK7, ZNF180, CCNG2, PADI3, FBXO22, REPS2, PDE7A, FBRSL1, UGT2A1,
SEC22A, CEP95, SESN2, DSC1, CXCR6, SUPT3H, OSGEP, JMJD1C, PCNP, CFAP184, TIPIN, ODR4, DNASE2B, NTRK3, CENPB, OMD, ZNF446, TRIM11, PSRC1, SPCS1, C1QA, CSE1L, FYN, RSPH6A, ULK4,
MAPK4, ETF1, WNT11, OXSM, IL12B, GCA, ARPP19, PLS1, PCSK9, MIEF1, C4orf46, ELF1, ZCCHC3, OSGIN2, SLC10A3, MYRIP, F10, LRRC8D, ZNF334, HSD17B6, HIF1AN, HERC4, GDAP1L1, ALG5, UBAP2,
RSPH4A, PAOX, MRAS, ACBD5, MAGI3, ZBTB7B, CREB3L4, TPPP2, MYBPH, ZFAND4, AGO3, LOXL3, POP1, ANKRD52, APH1A, DDX27, ADRA1D, PPM1K, INSYN1, CDK8, CD180, COQ4, ADPGK, IMP3, H2BC7,
OR5I1, MPRIP, PKDREJ, RAB5C, HTRA3, TUBGCP3, ETFA, PLK5, CTNND2, ZNF12, NUDT14, DAPK3, TMEM196, GSC2, SIMC1, TUT1, TRIM54, PCIF1, FBXO21, ALDH3A1, NT5M, CABLES1, APBB1IP, MYOCD, COL20A1,
AIPL1, IFNE, MRPL30, PIP4K2C, EVC2, DNAJC10, ATP6V1B2, LSM6, ADRM1, RAB1A, ZMAT2, TUBGCP2, RRP7A, UBE2B, GUCY1A2, TESK1, ZNF507, FANCG, FBXW2, TMEM116, SSR2, CFAP276, ATP13A3, GIGYF2, ZC3HAV1,
DBX2, LYSET, HSPA2, PTCD2, RD3, PRKCB, PHOSPHO2, TMEM109, DCTN6, XAB2, CATSPERB, CPNE1, GAB2, HGS, HSPA1L, SPRY4, KATNAL1, ABCB11, POMGNT2, ASXL3, IGF2R, C9orf78, CALHM6, PDK1, PLOD2,
EFNB1, SHB, DLG4, CUEDC1, DHH, RAB6A, HOXB1, RPP25L, XTBD1, CD40, RPL22, DUOXA2, DHX57, SRFBP1, RHBDL1, LRP1, PHOX2A, SCYL2, KLHL14, HSD17B14, EZH2, GPR45, USP15, UBN1, GRIN2A,
BFSP1, RNF166, GDF15, SPTB, P2RX4, PRELID2, PYGO2, PSMD2, APOB, PIGK, TFE3, CD53, FUT1, SAMD15, LMCD1, SH3BP4, CCDC117, PPFIBP2, SERPINB13, TFAP2C, TRIM66, TFDP2, ACSM3, ARHGEF2, MED17,
PDCD10, SOX8, POLR2E, YIPF6, TSPAN15, KDM5A, UTP14A, SNX18, TMEM117, APOC2, NWD2, PPIC, ZGRF1, DAPP1, PRKX, SDR42E1, EPB41L2, CFAP57, SYNGR2, MCEMP1, SV2B, SP4, B4GALNT2, ZBTB26, GUCY2F,
RAB5IF, THAP1, DMGDH, GPR18, SP2, TAF1A, TMEM177, IFT54, HMG20A, UGT2B17, MAN1A2, PDE8B, ELMOD2, EXOC4, CRY2, MPHOSPH9, EYA4, GATA6, TAGAP, PARP14, PYROXD1, TG, TMOD4, RAD51, PDHB,
COX11, KCNA6, ANKRD27, LIPK, SNF8, RARS2, FIBIN, CNOT10, KMT5A, CCL5, BET1L, CDC27, LTK, BIRC6, PALM2AKAP2, RBPJL, FADS2, TCEAL5, TMEM86A, TTLL9, SLC45A1, CLEC18B, MDFI, CIAPIN1, MOB1B,
TNS3, RDH16, MIMS2, ZMYM4, TP53I11, TFAM, CDH20, RP2, SYNC, SDCCAG8, IRGC, PPM1G, DPYSL2, KLHDC8A, DAZAP2, TRIM44, EPS8L3, GRAMD1B, CLK1, SLC4A11, LYRM1, UBAP1, ANKRD39, CBX6, CER1,
XRCC4, TOM1L2, MGARP, MRPL53, LRP6, CYRIB, ZSCAN29, PDE3B, RASAL3, SP110, EFL1, RNF38, ARL5A, HAO2, JPH2, MATN3, EFCAB6, CLEC1A, ANGEL1, GNPTAB, CNOT2, ITGAM, RPS27L, NYX, UBE2D3,
CCNA1, POLR3GL, DCAF5, BAG4, SRP68, SLC13A1, SH3BGRL3, TRARG1, DISP2, NECTIN3, SLC25A51, MYLK3, MLYCD, RPF2, HPDL, GAB3, SLC9A9, MIDN, PPT1, KIAA1614, CPA5, PLA2G3, INPP5D, SEC31A, CNOT7,
PTPRH, FGF8, ZNF697, AFAP1L1, METTL3, ANPEP, BUD13, CPSF2, GPR158, PPP2R3C, GZF1, TMEM221, CXCL17, SBDS, VNN1, AKT1S1, PARPBP, TAF11, ASGR2, CAMKK1, TMEM121, FETUB, ATOSB, USP31, TAS1R1,
BAZ1B, CDC42SE1, MS4A2, DLGAP1, OGG1, ESM1, P3H3, CNEP1R1, KLF10, RFLNB, CRB2, GAPDHS, XKR7, ABHD14A, CTDSPL, POLR2C, EPAS1, ZGPAT, RAB12, C3, SNX10, CDC40, JSRP1, ASRGL1, MORC1,
ATG4B, EHHADH, LRRC25, VPS26A, KBTBD11, TBC1D7, NECTIN2, IPO8, SSPN, FBXW7, ECI1, SARS2, TES, ADSS2, IL1A, KLHL41, SERPINE2, LRRTM3, CIMAP2, CRACR2B, MTERF1, C10orf71, SPDYA, TPK1, FAM32A,
RFC5, UBAC1, CYP2F1, PIGC, INSR, OR5J2, HAX1, ALG6, CRK, PLEKHF1, GMEB1, CACNG3, TRMT1L, FBXL9P, ZDHHC9, BOLA1, STAG2, ARL15, PXMP2, TIMM17B, BAG5, NEIL3, BBIP1, PPARG, CNFN,
POGLUT1, CBLN2, PCDHGA11, KRT222, LRRC47, IL23A, RPS6KB2, ATL2, FOXJ2, RRM1, MFSD11, NAT8, PSMD3, LTC4S, CAVIN2, ARHGAP9, SCAMP4, FAM89A, TMC6, EDEM2, PTGIR, ELOVL4, LYRM4, MAB21L3, LPAR4,
SEC13, PDE7B, TTC8, KIAA0513, CACNA2D1, EPOR, CRYBB1, RBM15, NIPAL1, ATG4A, TENT2, TIMM8B, HEY1, UPB1, DOK3, KRTCAP3, SLC12A6, CIPC, BAZ1A, DNASE1L1, CSNK1D, BRAP, DNAJB13, IRF2, BICDL2,
RHOC, CLK2, NAT14, RGCC, PIR, CTNS, NPPC, MLIP, CANT1, MIER2, U2AF2, IFT20, CD8A, CREB1, ARHGEF39, ATG9A, ENDOU, PHRF1, ATP8A1, RORB, LMTK2, SOCS3, LTB, SNX17, CELSR2,
CENPH, ZNF595, GTF3C4, PRXL2A, NIPBL, KRT77, RPS6KA3, DOCK3, SOX30, HNF1A, PRKD3, GPATCH8, F13B, CCDC90B, EIF4E, FBLN5, ATP6V0D1, PTGR1, WRNIP1, TTBK1, OVOS2P, SPATA9, ATG3, BMP10, CLHC1,
LYPD8, MTBP, FAU, RPP25, ALKBH5, FKBP5, MORC2, AQP2, FSD2, GPA33, SEL1L, SNAI1, GBP6, FMO5, MAP6, HOXB8, SCMH1, EVA1A, MAGEA10, EMC4, ZSWIM9, CCHCR1, DDN, ZBTB10, ZBTB35,
NMD3, CFAP20, GTSE1, ALG8, ASCC1, ARHGAP10, GJA8, EXOC3, SLC1A2, LCP1, BATF3, LRRC66, DDX19A, VN1R4, PNRC2, CCL11, PIH1D1, PRR14, SIKE1, STUM, PPP3CC, CYBC1, BORCS7, EIF4E3, SART3,
SLC12A5, TWNK, CDK6, ZNF436, ALKBH1, SH3RF1, RAD9B, LRRC8B, CFAP90, ITGA1, PCDHB14, PCDH20, NFATC4, CCDC169, PRXL2B, EFHB, C19orf81, RANBP10, AP4E1, ABHD6, PLEKHA4, ALG3, FUT7, FAM78B, ABCD2,
THBD, SERTAD1, PTGIS, TTI2, FAT1, MRPS18C, UGT2A2, TM9SF3, TSPAN14, PAPSS2, UNC119B, IZUMO1R, PRPF38B, GALNT7, GCC2, KRT1, F13A1, KDM4B, NEDD8, WDR82, CHD1L, ZNF169, POU4F2, GGT6, DNTTIP2,
PRKRIP1, RNF10, CLTC, MAP4K1, TICAM1, RNASEH1, SF3A3, DSN1, SOX18, DVL2, TLX2, AVIL, FAM53C, ABRAXAS2, CYSLTR2, CFAP20DC, ZNF879, HAUS2, DNAJC8, KRIT1, SLIT3, TMEM170A, MMP12, ZFP28, CLDN17,
ACTR1A, EEIG1, FOXO3, RNF213, MYSM1, ARHGEF7, NSL1, NCBP1, GTF3C5, SPSB3, ACAD10, SLC9A4, AKIRIN1, BIRC2, FUT4, TMEM98, METTL25B, UPP1, PDCD1LG2, MRTFB, KMT2E, CIRBP, PCK1, LRRC15, NIM1K,
APCS, PLCH1, TRPC6, ATG4C, HYLS1, ELL3, HPSE2, ADCK2, WEE1, CASP6, ZNF407, ASB13, FADD, CNNM4, NAF1, ECD, LRG1, PRPF40B, ARHGAP32, XCL1, PCSK2, AGXT, FAF1, HPS6, KDM7A,
SPATA18, ASF1A, SSPOP, TLR8, IQCJ, ASIC4, WASHC1, ZWINT, TRMT61A, C11orf86, DYRK1B, SENP2, MLANA, FIBCD1, HKDC1, GPR84, SNAPC1, TANC2, CMKLR1, TAF7L, PGGHG, WASHC5, FAM110D, DRC1, AGBL1,
MFAP4, OCRL, LYZL4, CDC6, CNPY4, AMIGO3, CCDC88A, SELPLG, IER3, MARCHF7, OR10S1, FER1L5, ASB7, PCDHB5, HMGXB4, KCTD16, ABCE1, ADAM18, LRRC43, RERE, GLP2R, NEURL1B, BPIFC, TLR1, PIK3R5,
DTX4, FABP6, MRPS34, PGCKA1, ZNF296, GABPB2, YIF1A, UBQLN2, PCDHB12, LAT2, ITSN2, SERP2, DENND1C, PGRMC2, NR2F2, FMOD, GPATCH2, INTS6, BAZ2A, TREH, SULT1B1, TMEM174, H2BC17, NME6, ELL,
TAF2, AJAP1, ATXN1, VCPKMT, ZNRF4, TECRL, RPRD1B, DCAF6, CD3E, RIC1, RNF138, SHPRH, EFR3B, MEOX1, ROM1, RASEF, YME1L1, MCMDC2, FYB2, FOXP3, WFDC1, H2BC18, CGA, CTSG, NDUFB3,
TRIM65, ZNF416, LAMC1, ELOVL2, CPPED1, MYOG, IL1RAPL1, TM2D3, EML3, RRP12, PGLS, DAZ2, HOXD13, PRPF39, ARRDC2, EGFL8, HYOU1, ACVR1, SPACA7, GUCY2D, OTX1, NAGPA, SNAP23, ERP27, TMPRSS11E,
PAF1, SEMA3G, CHSY3, EVA1C, PBLD, GPR137C, SVIL, LRRC32, INPPL1, TAF1D, GPR55, MBD3, MBNL3, PKD2, EYA2, CHGB, NETO2, COL9A2, RMI1, DZIP1L, OSBPL8, PREX1, MLLT10, CHMP6, CLBA1,
SLC25A16, NRIP2, COL22A1, LALBA, GUCY1B1, KLK5, CDK5RAP2, FAM3C, NMUR2, TBC1D20, OR52D1, RUNDC1, PTPRJ, FAIM, RPL27, KCNJ6, CIMIP6, LSM1

Gene list: Primary somatosensory area, mouth, layer 1
